Organism: Homo sapiens
Source: Human Protein Atlas

Genes (52):
ATP12A, ATP4A, ATP4B, ATP5F1A, ATP5F1B, ATP5F1C, ATP5F1D, ATP5F1E, ATP5MC1, ATP5MC2, ATP5MC3, ATP5ME, ATP5MF, ATP5MG, ATP5MGL, ATP5PB, ATP5PD, ATP5PF, ATP5PO, ATP6AP1, ATP6V0A1, ATP6V0A2, ATP6V0A4, ATP6V0B, ATP6V0C,
ATP6V0D1, ATP6V0D2, ATP6V0E1, ATP6V0E2, ATP6V1A, ATP6V1B1, ATP6V1B2, ATP6V1C1, ATP6V1C2, ATP6V1D, ATP6V1E1, ATP6V1E2, ATP6V1F, ATP6V1G1, ATP6V1G2, ATP6V1G3, ATP6V1H, DMAC2L, HVCN1, MT-ATP6, MT-ATP8, OTOP1, OTOP2, RNASEK, SLC9B2,
TCIRG1, TMEM175

Gene class: Hydrogen ion transport
